Organism: Homo sapiens
Source: CellMarker 2.0
Tissue: Corneal endothelium
Condition: normal

Marker genes (4):
- Integrin beta-1: experiment (PMID 24932088)
- STRO-1: experiment (PMID 24932088)
- TGF-beta: experiment (PMID 24932088)
- Vimentin: experiment (PMID 24932088)

Cell type: Mesenchymal stem cell, Corneal endothelium
Cell Ontology: CL:0000134
Papers: Evaluation of stem cell components in retrocorneal membranes. Journal of Korean medical science 2014 (PMID 24932088)
